familial erythrocytosis 1
Xenopus tropicalis, Alliance of Genome Resources disease annotations

A primary polycythemia that has material basis in mutation in the gene encoding the erythropoietin receptor. It is characterized by increased serum red blood cell mass and hemoglobin concentration, hypersensitivity of erythroid progenitors to EPO, and low serum levels of EPO.

Identifier: DOID:0060652
Synonyms: autosomal dominant benign erythrocytosis; benign familial polycythemia; congenital erythrocytosis; ECYT1; hereditary erythrocytosis; PFCP
Parent terms: is a autosomal dominant disease; is a primary polycythemia
Evidence codes: IEA electronic annotation

Associated genes (3):
- epor (erythropoietin receptor): implicated via orthology, IEA based on EPOR (Hsa)
- jak2 (Janus kinase 2 (a protein tyrosine kinase)): implicated via orthology, IEA based on JAK2 (Hsa)
- sh2b3 (SH2B adaptor protein 3): implicated via orthology, IEA based on SH2B3 (Hsa)
